Gene list: PMC2869029__F1
Species: Homo sapiens
Database: Harmonizome dataset PFOCR Pathway Figure Associations 2023
Description: Regulation of macrophage function in tumors: the multifaceted role of NFKB (Pathway Figure Optical Character Recognition, )
Study: PMC2869029
Link: https://pfocr.wikipathways.org/figures/PMC2869029__F1.html
Set type: pathway

Genes (16):
STAT6, SOCS3, IRF7, ARG1, IRF3, STAT3, IRF1, IFNAR1, IFNAR2, CXCL10, IL1B, TBK1, IL6, ARG2, IRF5, MYD88
